# TSC2

Organism: Homo sapiens
Source: Harmonizome dataset Pathway Commons Protein-Protein Interactions
Set type: interacting protein
Association: protein-protein associations from low-throughput or high-throughput protein-protein interaction data
Measurement: association by data aggregation

tuberous sclerosis 2. Mutations in this gene lead to tuberous sclerosis complex. Its gene product is believed to be a tumor suppressor and is able to stimulate specific GTPases. The protein associates with hamartin in a cytosolic complex, possibly acting as a chaperone for hamartin. Alternative splicing results in multiple transcript variants encoding different isoforms. [provided by RefSeq, Jul 2008] (NCBI Entrez Gene Database, 7249)

Genes (283):
MAPK1, YWHAG, CEP250, HECW2, CAV1, H2AX, RPS6KA1, LMO7, NEK1, DEPTOR, GIGYF2, FBXL6, NELFA, CYFIP2, CCDC6, EPB41L3, RAPGEF6, TAF1, OSBPL3, SFN, CDC42EP1, MAP2K1, RALA, HGS, REEP4,
AKT1S1, HERC1, ESR1, PPP1CA, FOXO3, SHKBP1, BCAR1, C1QBP, TSC1, SLC25A6, H1-2, PUM1, VIPAS39, DENND1A, SHROOM2, SAMD4B, PARP8, STAM, TIAM1, PRKCI, TUBB2A, MTMR12, CIAO1, CRTC1, WNK1,
MAPK3, LSR, MYL3, BLTP3B, KIF23, SH3RF1, PLEKHA5, SIRT1, RPS3, SORBS2, KIAA0930, SAMD4A, SACK1B, ABLIM1, ZFP36L2, RTKN, CSNK1A1, RABEP1, PRKAA1, CACNA1S, PRR5, VASP, R3HDM2, AFDN, RAP1A,
AKT2, KRT18, FBXW5, UBC, KRT17, SHROOM3, MYH9, DES, HNRNPC, EXO1, SORBS1, SRGAP2, RALGPS2, CGN, KIF1B, BANK1, INPP5F, TRIP11, HDAC7, CALM1, TPM1, CDKN1B, TRIM32, LUZP1, USP8,
UBE3A, EIF4E2, NCKAP1, PTPN13, VIM, CDC25C, R3HDM1, PRKAG3, MAST3, TBC1D1, PARD3, ATP5F1A, H1-6, PRKAB2, FOXO1, PI4KB, H2AC13, SMAD2, CEP170B, NADK, ACTB, DOCK11, PAM, EDC3, GRB2,
TPD52L1, ACTA2, DOCK7, AKT1, BAIAP2, MARK3, NPM1, USP42, CDK17, MARK2, TIGAR, H4C6, SH3RF3, PPFIA1, NF1, PPM1H, NAV1, ACTN3, GARRE1, CUL4A, SMAD3, SIPA1L3, RALY, DENND4C, YWHAZ,
KLC2, MYH3, KSR1, KLC1, STK3, REEP1, CCND2, H1-3, CLASP1, SIPA1L2, AXIN1, TBC1D7, GBF1, PPP2CA, MTOR, MARK1, TBC1D5, RHEB, MAPK14, VPS33B, MLST8, IRS4, YWHAQ, PRKAB1, LMNA,
IRS2, BAD, SH3PXD2A, MYC, PTK2, HSPA8, TK1, HDAC5, CYLD, PKP2, CCND1, ACTG1, YWHAH, PRKAG2, ANKRD18A, MTREX, MAX, RICTOR, VAMP8, CAMKK1, DDX6, PIK3C2A, KLC3, PLEKHA7, MAPKAP1,
ACTN2, KIAA1671, CRTC3, TP53BP2, PRKAG1, DENND4A, GRIP1, ZCCHC8, CBY2, MAP2K2, CDK18, CRTC2, KLC4, TTC28, MAST2, AMPD2, CCND3, AGAP3, PPFIBP1, DAPK1, MYH11, MYL12A, CBL, RAF1, ARHGEF2,
USP54, MYH13, PTPN14, TGIF2LY, GAPVD1, LNX1, DDB1, H1-0, MAPK11, TTN, PRKAA2, RAB5A, HDAC4, CDK16, AKT3, MAP3K2, GSK3B, TBC1D4, PFKFB2, PDZD11, YWHAE, CEP170, ARAF, MYH2, MDFI,
ANKS1A, MYLK2, HNRNPA2B1, MAPKAPK2, LARP1, PHLDB2, RAB11FIP2, PPP2R5D, KIF1C, DCAF7, PAK4, FAM53C, KIF5B, RASSF8, CLASP2, PLK1, YWHAB, BRAF, TBC1D22B, MYH7, TBC1D22A, DMTN, PIN1, RAB11FIP1, WDR62,
NELFB, GIGYF1, TANC2, RASAL2, NCKIPSD, H2BC5, KRT8, LIMA1

Link: http://www.ncbi.nlm.nih.gov/gene/7249
